Term: Meckel syndrome
Species: Homo sapiens
Database: DISEASES (Jensen lab), knowledge channel; confidence from 1 to 5
Description: A ciliopathy that is characterized by renal cystic dysplasia, occipital encephalocele, polydactyly (post axial), hepatic developmental defects, and pulmonary hypoplasia.
Identifier: DOID:0050778
Synonyms: Meckel Gruber syndrome; MKS
Parent terms: is a ciliopathy

Genes annotated directly: confidence 5, MedlinePlus (8):
- MKS1 (MKS transition zone complex subunit 1)
- B9D1 (B9 domain containing 1)
- TMEM67 (transmembrane protein 67)
- TMEM216 (transmembrane protein 216)
- RPGRIP1L (RPGRIP1 like)
- B9D2 (B9 domain containing 2)
- CEP290 (centrosomal protein 290)
- CC2D2A (coiled-coil and C2 domain containing 2A)
